Gene list: Silicosis
Species: Homo sapiens
Database: Enrichr library Rare Diseases GeneRIF Gene Lists
Set type: genes associated with a disease
Resource: https://www.ncbi.nlm.nih.gov/gene/about-generif

Genes (69):
FSTL1 NOS2 CDK4 IL1B IL17F FASLG HMOX1 MIR200C MMP9 MIR21 IL11RA IL18 SCGB1A1 TIMP1 APOA1 ALK SERPINE1 IL10 COL3A1 CCL2 IL1RN ACE IFNGR1 TNF TGFB1
SLC11A1 MAPK3 GSTP1 TP53 CASP1 MUC16 ATF3 FAS CALR NFKB1 HLA-DPB1 CXCR2 SFTPD HLA-DQB1 GLO1 HSPA4 TNFRSF1B ENO2 CCND1 CXCR3 NLRP3 MYC HGF ZEB1 EGFR
JUN CXCL8 FAM13A NFATC4 MUC1 IFNG HLA-DRB1 MAPK8 ATM IL6 IL12B BBC3 IL17A MAPK1 IL4 IL1A EGR1 ZC3H12A MMP1
